Organism: Homo sapiens
Source: miEAA, NPInter mature

microRNAs (51):
- hsa-miR-103a-2-5p
- hsa-miR-106a-3p
- hsa-miR-106b-3p
- hsa-miR-125a-3p
- hsa-miR-125b-5p
- hsa-miR-129-2-3p
- hsa-miR-129-5p
- hsa-miR-1298-5p
- hsa-miR-130a-3p
- hsa-miR-130b-3p
- hsa-miR-142-3p
- hsa-miR-182-3p
- hsa-miR-187-3p
- hsa-miR-18a-3p
- hsa-miR-18b-5p
- hsa-miR-20b-3p
- hsa-miR-28-3p
- hsa-miR-296-3p
- hsa-miR-301a-3p
- hsa-miR-301b-3p
- hsa-miR-302a-3p
- hsa-miR-302b-3p
- hsa-miR-302d-3p
- hsa-miR-302e
- hsa-miR-330-3p
- hsa-miR-346
- hsa-miR-362-5p
- hsa-miR-365a-3p
- hsa-miR-365b-3p
- hsa-miR-3666
- hsa-miR-372-3p
- hsa-miR-373-3p
- hsa-miR-374a-3p
- hsa-miR-374b-3p
- hsa-miR-410-3p
- hsa-miR-4295
- hsa-miR-454-3p
- hsa-miR-4735-5p
- hsa-miR-485-3p
- hsa-miR-495-3p
- hsa-miR-519d-3p
- hsa-miR-520a-5p
- hsa-miR-520b-3p
- hsa-miR-520c-3p
- hsa-miR-520d-5p
- hsa-miR-520e-3p
- hsa-miR-526b-3p
- hsa-miR-5688
- hsa-miR-6884-5p
- hsa-miR-874-3p
- hsa-miR-93-3p

microRNA set: TTC28-AS1
